Organism: Homo sapiens
Source: Harmonizome dataset CCLE Cell Line Proteomics
Set type: cell line
Association: gene-cell line associations by differential expression of genes across cell lines
Measurement: protein expression by mass spectrometry

Genes (333):
KRT80, SPANXB1, MCC, SLC25A15, RAB33B, TECPR1, CD99, COG8, SDHAF3, TMUB2, CDC42, RIC8B, DAG1, TRAK1, COP1, TBCK, LAMC2, RAB27A, ABHD5, SLC25A26, GGT7, B4GALNT1, FLCN, SUMO1, MAPK9,
SALL1, CADPS, ETFDH, APEX1, LAMB2, EPB41, SRR, WDR53, TBC1D2B, ZNRF1, LPIN3, PLAU, NR3C1, TXNL4B, SRSF10, FPGS, PKMYT1, SFXN2, SRSF4, RTCB, CETN3, CARM1, ACO1, H4C1, TSSC4,
UBASH3A, TGM3, LCP2, POLR2B, ATG4B, CHD8, ARMC1, PCDH7, RBM5, PLEKHF1, PPP2R3A, EFCAB14, RIMOC1, C17orf75, ZC3HC1, RBM14, HNRNPH2, ARPC5L, HABP4, DGKZ, ARHGAP31, STEAP1, UBL3, GPRC5C, SNX11,
CRK, TM7SF2, ARID4A, RGP1, MAP3K4, GOLGA5, ASAP2, GNAO1, ZDHHC8, COXFA4L3, PIK3R2, SIK2, DHX15, RPS6KC1, GOLGA3, NDUFS8, CA8, DNM1, NDUFAF2, DNMT1, ADCY3, MRI1, FKRP, DDB1, UBE2B,
OTULIN, TBC1D10B, ZFAND2B, HNRNPUL1, PRXL2A, ZNF414, XPO6, SLC33A1, LAMA4, CEBPD, TRAPPC5, RTN4IP1, CYLD, PHGDH, UNC93B1, MED23, ABHD17C, YAE1, PDXDC1, UGT8, HDAC2, MTMR3, LTO1, CDC26, NBL1,
KPNA4, TLN2, ABHD17B, SLC25A46, LRP1, CYB5A, TANC1, LRRC42, ATAD2B, TTC38, ACP1, OSGEPL1, CD38, TUBGCP2, OXA1L, CACYBP, PSMD2, RNMT, MARK1, RPS8, CCDC6, BIN3, YEATS4, SHROOM3, XPNPEP3,
PATL1, HM13, PRSS8, EIF2AK2, COPZ1, CBL, REEP6, GOLGA7B, SPAG9, NCKAP1, AP1M1, HLA-DRB3, CNOT9, PAFAH1B1, STRIP1, CYP27A1, GABPB1, BCAP31, SMCHD1, ALYREF, CXADR, NDUFS3, IGSF8, EFHB, SDHAF2,
SOX6, SHROOM2, SNRPD2, ASS1, MSH2, PCIF1, PAIP1, QSOX2, MACC1, NHSL1, HDAC9, DNPH1, UBL7, INTS13, SMARCC2, LAMA3, RALGAPB, ZNF652, OGFOD3, FKBP8, ANKRD26, RPS18, MOCS3, ZNRF2, TOP3A,
RSRC1, TPRKB, BABAM2, NUP160, TAF4, CEP41, KBTBD11, RARS1, PDCD7, KRT75, RABL2B, AHCY, GAA, BLOC1S4, SNX33, TRIM33, PPP1R12B, CHST12, SRFBP1, E4F1, SORT1, VAMP5, TRIM25, CD40, AKR1A1,
CEP97, EIF3E, VEGFA, MOCS1, CCDC28A, STMN1, TOMM34, MAGI1, MYO1B, SCN11A, LIN52, SEMA4D, DHRS7B, PARK7, PPFIBP1, ECH1, ANKRD28, DNAJC16, MTFR1L, NFRKB, CEP76, ABHD13, TCHP, DHRS13, TJAP1,
PIK3R3, STAP2, ESYT2, PHLDA2, LARS1, COBL, ARPC4, SH2D2A, TRMT6, CTPS2, EPB41L1, FBXO3, RBM19, SLC9A6, MITF, ENOSF1, COPZ2, KDM1B, ZNF219, MYO1D, GPATCH8, GSPT1, FRMPD3, CC2D1A, STIM1,
GLTP, AHR, PLG, MAGT1, MINDY1, ZNF114, LRRC8B, ELAC2, HOOK1, ADD3, CUEDC2, EXOSC10, SEC11A, GDPGP1, STXBP6, SSU72, NDUFAF5, BOLA1, RPS19, ARHGAP29, AHSA1, INO80B, IL13RA1, BANF1, LZTS1,
OGDH, MIEN1, IL18, CCDC117, STARD10, ZDHHC21, MIX23, WARS1, RABEP2, HSPBAP1, MLYCD, HPS6, PCYOX1L, HLA-DRB1, COG1, DAZAP1, SPAG1, AP5S1, ERGIC1, ELOB, EPS8L2, UVSSA, ZNF511, NPC2, CDC37L1,
RTN1, IGFBP7, EIF3B, PFKL, APC, BCLAF3, TSPAN8, DPY19L4

Set: LOXIMVI_SKIN
Melanoma cell line (Cancer Cell Line Encyclopedia)
Link: https://depmap.org/portal/cell_line/LOXIMVI_SKIN
